Disease: carotid artery disease
Species: Caenorhabditis elegans
Database: Alliance of Genome Resources disease annotations
Description: Pathological conditions involving the CAROTID ARTERIES, including the common, internal, and external carotid arteries. ATHEROSCLEROSIS and TRAUMA are relatively frequent causes of carotid artery pathology.
Identifier: DOID:3407
Synonyms: Carotid Arterial Disease; Carotid Arterial Diseases; carotid artery diseases; Carotid Artery Disorder; Carotid Artery Disorders; Carotid Atherosclerotic Disease
Parent terms: is a artery disease; is a cerebrovascular disease
Child terms with annotated genes: carotid stenosis (9); Moyamoya disease (8); carotid artery thrombosis (1)
Evidence codes: IEA electronic annotation

Associated genes (64):
- hda-4 (Histone deacetylase 4): marker via orthology, IEA based on Hdac4 (Rno)
- lin-12 (lin-12/Notch intracellular domain): marker via orthology, IEA based on Notch2 (Rno), Notch3 (Rno)
- F56A4.3 (GST N-terminal domain-containing protein): implicated via orthology, IEA based on GSTP1 (Hsa)
- ptp-2 (Tyrosine-protein phosphatase non-receptor type ptp-2): marker via orthology, IEA based on Ptpn11 (Rno)
- C32B5.7 (Peptidase C1A papain C-terminal domain-containing protein): marker via orthology, IEA based on CTSS (Hsa)
- gpb-1 (Guanine nucleotide-binding protein subunit beta-1;WD_REPEATS_REGION domain-containing protein): implicated via orthology, IEA based on GNB3 (Hsa)
- srp-2 (Serpin domain-containing protein): implicated via orthology, IEA based on AGT (Hsa) | marker via orthology, IEA based on Serpine1 (Rno)
- nsy-1 (Mitogen-activated protein kinase kinase kinase nsy-1;mitogen-activated protein kinase kinase kinase): marker via orthology, IEA based on Map3k5 (Rno)
- sma-2 (Dwarfin sma-2;MH2 domain-containing protein): marker via orthology, IEA based on Smad3 (Rno)
- sod-2 (Superoxide dismutase): implicated via orthology, IEA based on SOD2 (Hsa)
- sbp-1 (Processed sterol regulatory element binding protein sbp-1): implicated via orthology, IEA based on SREBF2 (Hsa)
- paf-2 (Platelet-activating factor acetylhydrolase homolog 2): marker via orthology, IEA based on PLA2G7 (Hsa)
- nmy-2 (Myosin-11): marker via orthology, IEA based on Myh9 (Rno)
- kpc-1 (Furin-like protease kpc-1): marker via orthology, IEA based on Pcsk5 (Rno)
- tsp-7 (Tetraspanin): marker via orthology, IEA based on CD63 (Hsa)
- zmp-6 (Peptidase metallopeptidase domain-containing protein): marker via orthology, IEA based on Mmp3 (Rno)
- pat-3 (Integrin beta pat-3): marker via orthology, IEA based on Itgb3 (Rno)
- hsp-60 (Chaperonin homolog Hsp-60, mitochondrial;Heat shock protein 60): marker via orthology, IEA based on HSPD1 (Hsa)
- Y45G12C.3 (GST N-terminal domain-containing protein): implicated via orthology, IEA based on GSTP1 (Hsa)
- T15B7.1 (Fibrinogen C-terminal domain-containing protein): implicated via orthology, IEA based on FGB (Hsa)
- slt-1 (Slit homolog 1 protein): marker via orthology, IEA based on Slit2 (Rno)
- pat-2 (Integrin alpha pat-2): marker via orthology, IEA based on Itgav (Rno)
- xdh-1 (xanthine dehydrogenase): implicated via orthology, IEA based on XDH (Hsa)
- piit-1 (BPTI/Kunitz inhibitor domain-containing protein): marker via orthology, IEA based on Tfpi2 (Rno)
- gad-3 (putative aldehyde oxidase gad-3): implicated via orthology, IEA based on XDH (Hsa)
- ran-2 (Ran GTPase-activating protein 2): marker via orthology, IEA based on Rangap1 (Rno)
- F59F5.3 (Protein kinase domain-containing protein): marker via orthology, IEA based on Csf1r (Rno)
- srp-7 (Serpin domain-containing protein): implicated via orthology, IEA based on AGT (Hsa)
- T21D12.12 (BPTI/Kunitz inhibitor domain-containing protein): marker via orthology, IEA based on Tfpi2 (Rno)
- daf-2 (Insulin-like receptor subunit beta;Protein kinase domain-containing protein;receptor protein-tyrosine kinase): marker via orthology, IEA based on Igf1r (Rno)
- F26E4.7 (FAS1 domain-containing protein): marker via orthology, IEA based on Postn (Rno)
- daf-4 (Cell surface receptor daf-4;Serine/threonine-protein kinase receptor;receptor protein serine/threonine kinase): marker via orthology, IEA based on Tgfbr2 (Rno)
- sma-6 (Serine/threonine-protein kinase receptor sma-6): marker via orthology, IEA based on Acvr1 (Rno), Tgfbr1 (Rno)
- F15E6.6 (Xanthine dehydrogenase): implicated via orthology, IEA based on XDH (Hsa)
- cya-1 (G2/mitotic-specific cyclin-A1): marker via orthology, IEA based on Ccna2 (Rno)
- sod-3 (Superoxide dismutase): implicated via orthology, IEA based on SOD2 (Hsa)
- paf-1 (1-alkyl-2-acetylglycerophosphocholine esterase): marker via orthology, IEA based on PLA2G7 (Hsa)
- gst-10 (Glutathione S-transferase P 10;glutathione transferase): implicated via orthology, IEA based on GSTP1 (Hsa)
- glp-1 (glp-1/Notch intracellular domain): marker via orthology, IEA based on Notch1 (Rno), Notch2 (Rno), Notch3 (Rno)
- daf-16 (Forkhead box protein O): marker via orthology, IEA based on Foxo3 (Rno)
- sli-1 (E3 ubiquitin-protein ligase CBL): marker via orthology, IEA based on Cbl (Rno)
- F56A4.4 (GST N-terminal domain-containing protein): implicated via orthology, IEA based on GSTP1 (Hsa)
- daf-1 (Cell surface receptor daf-1): marker via orthology, IEA based on Tgfbr1 (Rno)
- gst-1 (Glutathione S-transferase P): implicated via orthology, IEA based on GSTP1 (Hsa)
- sex-1 (Steroid hormone receptor family member cnr14): implicated via orthology, IEA based on PPARG (Hsa)
- zmp-3 (Matrix metalloproteinase-C): marker via orthology, IEA based on Mmp9 (Rno)
- unc-52 (Basement membrane proteoglycan;Basement membrane-specific heparan sulfate proteoglycan core protein;Ig-like domain-containing protein): marker via orthology, IEA based on HSPG2 (Hsa)
- C54D10.10 (BPTI/Kunitz inhibitor domain-containing protein): marker via orthology, IEA based on Tfpi2 (Rno)
- srp-8 (Serpin domain-containing protein): implicated via orthology, IEA based on AGT (Hsa)
- gst-25 (Glutathione S-transferase): implicated via orthology, IEA based on GSTP1 (Hsa)
- nmy-1 (Myosin-11): marker via orthology, IEA based on Myh9 (Rno)
- K03B8.6 (uncharacterized protein): implicated via orthology, IEA based on MMP9 (Hsa) | marker via orthology, IEA based on Mmp9 (Rno)
- T21D12.7 (BPTI/Kunitz inhibitor domain-containing protein): marker via orthology, IEA based on Tfpi2 (Rno)
- srp-6 (Serpin domain-containing protein): implicated via orthology, IEA based on AGT (Hsa)
- parp-1 (Poly): marker via orthology, IEA based on Parp1 (Rno)
- zmp-2 (Matrix metalloproteinase-B): marker via orthology, IEA based on Mmp9 (Rno)
- mlt-11 (Papilin): marker via orthology, IEA based on Tfpi2 (Rno)
- gst-41 (glutathione transferase): implicated via orthology, IEA based on GSTP1 (Hsa)
- tag-290 (BPTI/Kunitz inhibitor domain-containing protein): marker via orthology, IEA based on Tfpi2 (Rno)
- ZK484.7 (Protein-tyrosine phosphatase): marker via orthology, IEA based on Ptpn1 (Rno) | implicated via orthology, IEA based on Ptpn1 (Rno)
- cpn-2 (Calponin-homology (CH) domain-containing protein;Transgelin): marker via orthology, IEA based on Tagln (Rno)
- gst-23 (Glutathione S-transferase): implicated via orthology, IEA based on GSTP1 (Hsa)
- sax-3 (Protein sax-3): marker via orthology, IEA based on Robo1 (Rno)
- zmp-5 (Peptidase metallopeptidase domain-containing protein): implicated via orthology, IEA based on MMP1 (Hsa); IEA based on MMP2 (Hsa), MMP8 (Hsa) | marker via orthology, IEA based on Mmp2 (Rno), Mmp3 (Rno)

Further genes annotated to more specific terms (14):
- tol-1 (TIR domain-containing protein)
- act-4 (Actin;Actin-4)
- mthf-1 (putative methylenetetrahydrofolate reductase (NADPH))
- nhr-114 (Nuclear hormone receptor 114)
- fzo-1 (Transmembrane GTPase fzo-1)
- act-1 (Actin-1)
- act-5 (Actin)
- act-2 (Actin-2)
- timp-1 (NTR domain-containing protein)
- phac-1 (Phosphatase and actin regulator 2)
- W01C8.5 (DM13 domain-containing protein)
- nhr-208 (Nuclear Hormone Receptor family)
- cri-2 (Putative metalloproteinase inhibitor tag-225)
- anoh-1 (Anoctamin)
